Disease: phagocyte bactericidal dysfunction
Species: Rattus norvegicus
Database: Alliance of Genome Resources disease annotations
Description: A primary immunodeficiency disease where phagocytes have a diminished ability to fight bacterial infection.
Identifier: DOID:3262
Synonyms: phagocyte bactericidal dysfunctions; phagocytic dysfunction
Parent terms: is a primary immunodeficiency disease; is a leukocyte disease
Child terms with annotated genes: hyper IgE syndrome (8); immunodeficiency 34 (1); Chediak-Higashi syndrome (3); chronic granulomatous disease (11)
Evidence codes: IEA electronic annotation

Associated genes (1):
- Cyba (cytochrome b-245 alpha chain): implicated via orthology, IEA based on CYBA (Hsa)

Further genes annotated to more specific terms (21):
- Cybb (cytochrome b-245 beta chain)
- Cybc1 (cytochrome b-245 chaperone 1)
- Dock8 (dedicator of cytokinesis 8)
- Ifng (interferon gamma)
- Il4r (interleukin 4 receptor)
- Il6r (interleukin 6 receptor)
- Il6st (interleukin 6 cytokine family signal transducer)
- Lyst (lysosomal trafficking regulator)
- Ncf1 (neutrophil cytosolic factor 1)
- Ncf2 (neutrophil cytosolic factor 2)
- Ncf4 (neutrophil cytosolic factor 4)
- Rag1 (recombination activating 1)
- Rag2 (recombination activating 2)
- Stat3 (signal transducer and activator of transcription 3)
- Stat6 (signal transducer and activator of transcription 6)
- Tlr5 (toll-like receptor 5)
- Tlr9 (toll-like receptor 9)
- Tyk2 (tyrosine kinase 2)
- Wdfy3 (WD repeat and FYVE domain containing 3)
- Wdfy4 (WDFY family member 4)
- Zfp341 (zinc finger protein 341)
